lung small cell carcinoma
Caenorhabditis elegans, Alliance of Genome Resources disease annotations

A lung carcinoma that has material basis in primitive-appearing cells that are smaller than normal cells and is located in the lung.

Identifier: DOID:5409
Synonyms: oat cell carcinoma of lung; oat cell lung cancer; small cell cancer of the lung; small cell carcinoma of lung; small cell lung cancer; small cell neuroendocrine carcinoma
Parent terms: is a small cell carcinoma; is a neuroendocrine carcinoma; is a bronchus carcinoma; is a lung carcinoma
Evidence codes: IEA electronic annotation

Associated genes (38):
- aap-1 (SH2 domain-containing protein): implicated via orthology, IEA based on PIK3R1 (Hsa)
- mthf-1 (putative methylenetetrahydrofolate reductase (NADPH)): implicated via orthology, IEA based on MTHFR (Hsa)
- cki-2 (Cyclin-dependent kinase inhibitor domain-containing protein): marker via orthology, IEA based on CDKN1B (Hsa)
- xnp-1 (Transcriptional regulator ATRX homolog): implicated via orthology, IEA based on ATRX (Hsa)
- jmjd-3.2 (JmjC domain-containing protein): implicated via orthology, IEA based on KDM6A (Hsa)
- cdh-4 (Cadherin-4): implicated via orthology, IEA based on FAT1 (Hsa)
- eef-2 (Elongation factor 2): marker via orthology, IEA based on EEF2 (Hsa)
- glb-34 (Globin domain-containing protein): implicated via orthology, IEA based on HBB (Hsa)
- skpt-1 (F-box domain-containing protein): marker via orthology, IEA based on SKP2 (Hsa)
- acr-21 (AcetylCholine Receptor): implicated via orthology, IEA based on CHRNA9 (Hsa)
- pat-3 (Integrin beta pat-3): marker via orthology, IEA based on ITGB1 (Hsa)
- unc-63 (Acetylcholine receptor subunit alpha-type unc-63): marker via orthology, IEA based on CHRNA5 (Hsa)
- pha-4 (Defective pharyngeal development protein 4): marker via orthology, IEA based on FOXA1 (Hsa)
- mxl-1 (Max-like protein 1): implicated via orthology, IEA based on MAX (Hsa)
- kin-32 (Inactive tyrosine-protein kinase kin-32): marker via orthology, IEA based on PTK2 (Hsa) | implicated via orthology, IEA based on PTK2 (Hsa)
- set-16 (PHD-type domain-containing protein): implicated via orthology, IEA based on KMT2D (Hsa)
- glb-14 (Globin domain-containing protein): implicated via orthology, IEA based on HBB (Hsa)
- hsp-1 (Heat shock protein hsp-1): implicated via orthology, IEA based on HSPA1B (Hsa)
- lam-2 (Laminin-like protein lam-2): implicated via orthology, IEA based on LAMC2 (Hsa)
- cyd-1 (G1/S-specific cyclin-D): implicated via orthology, IEA based on CCND1 (Hsa)
- F59F5.3 (Protein kinase domain-containing protein): marker via orthology, IEA based on CSF1R (Hsa)
- sex-1 (Steroid hormone receptor family member cnr14): implicated via orthology, IEA based on RARB (Hsa)
- atm-1 (Serine/threonine-protein kinase ATM): implicated via orthology, IEA based on ATM (Hsa)
- cyp-44A1 (putative cytochrome P450 CYP44): implicated via orthology, IEA based on CYP24A1 (Hsa)
- trpa-1 (Ion transport domain-containing protein;Transient receptor potential cation channel subfamily A member 1 homolog): marker via orthology, IEA based on TRPA1 (Hsa)
- cki-1 (Cyclin-dependent kinase inhibitor 1): marker via orthology, IEA based on CDKN1B (Hsa)
- ced-9 (Apoptosis regulator ced-9): implicated via orthology, IEA based on BCL2 (Hsa)
- unc-38 (Acetylcholine receptor subunit alpha-type unc-38): implicated via orthology, IEA based on CHRNA3 (Hsa) | marker via orthology, IEA based on CHRNA3 (Hsa), CHRNA5 (Hsa)
- let-363 (Target of rapamycin homolog): implicated via orthology, IEA based on MTOR (Hsa)
- daf-1 (Cell surface receptor daf-1): implicated via orthology, IEA based on ACVR1B (Hsa)
- pbrm-1 (Bromo domain-containing protein;HMG box domain-containing protein): implicated via orthology, IEA based on PBRM1 (Hsa)
- epi-1 (Laminin-like protein epi-1): implicated via orthology, IEA based on LAMA3 (Hsa)
- sma-6 (Serine/threonine-protein kinase receptor sma-6): implicated via orthology, IEA based on ACVR1B (Hsa)
- rict-1 (RICTOR_N domain-containing protein;Rapamycin-insensitive companion of mTOR domain-containing protein): marker via orthology, IEA based on RICTOR (Hsa)
- mxl-3 (Protein mxl-3): implicated via orthology, IEA based on MAX (Hsa)
- acr-3 (Acetylcholine receptor subunit beta-type acr-3): marker via orthology, IEA based on CHRNB4 (Hsa)
- acr-8 (AcetylCholine Receptor): marker via orthology, IEA based on CHRNA5 (Hsa)
- utx-1 (JmjC domain-containing protein): implicated via orthology, IEA based on KDM6A (Hsa)
